Organism: Drosophila melanogaster
Source: FlyBase gene groups

Members (11):
CG31730, Mnat9, Naa20A, Naa20B, Naa30A, Naa30B, Naa40, Naa60, Naa80, san, vnc

Gene group: N-terminal acetyltransferase catalytic subunits (NAT)
Identifier: FBgg0000651
Parent terms: subgroup of N-acetyltransferases (NACTT); subgroup of N-terminal acetyltransferase subunits (NAA)
